sequence-specific double-stranded DNA binding
Rattus norvegicus, Gene Ontology annotations

Binding to double-stranded DNA of a specific nucleotide composition, e.g. GC-rich DNA binding, or with a specific sequence motif or type of DNA, e.g. promotor binding or rDNA binding.

Identifier: GO:1990837
Synonyms: sequence-specific dsDNA binding
Parent terms: is a double-stranded DNA binding; is a sequence-specific DNA binding
Child terms with annotated genes: rDNA binding (9); transcription cis-regulatory region binding (1190); DNA replication origin binding (13); centromeric DNA binding (4); sequence-specific DNA binding, bending (1); dsDNA-RNA triple helix-forming chromatin adaptor activity (2)
Aspect: molecular function
Further genes annotated only to more specific terms: 718
Evidence codes: IBA biological aspect of ancestor; IDA direct assay; IEA electronic annotation; IMP mutant phenotype; ISO sequence orthology; ISS sequence or structural similarity

Genes annotated directly (15):
- Dpf1 (double PHD fingers 1): enables, IBA; ISO
- Mnx1 (motor neuron and pancreas homeobox 1): enables, IDA PMID:18539116; IBA; IEA; ISO
- Ahr (aryl hydrocarbon receptor): enables, IMP PMID:15492120; IDA PMID:9056263; ISS; IEA; 1 more
- Arnt (aryl hydrocarbon receptor nuclear translocator): enables, ISS; ISO
- Hoxd13 (homeo box D13): enables, IDA PMID:19925654; IEA; ISO
- Foxg1 (forkhead box G1): enables, IBA; ISO
- Nr1d1 (nuclear receptor subfamily 1, group D, member 1): enables, IDA PMID:8474464; ISO
- Isl1 (ISL LIM homeobox 1): enables, IDA PMID:18539116; IEA; ISO
- Mafb (MAF bZIP transcription factor B): enables, IDA PMID:9571165
- Nfkb1 (nuclear factor kappa B subunit 1): enables, IDA PMID:9585425
- Khps1a (sphk1a antisense transcript): enables, IDA (part of chromatin organization) PMID:26590717
- Runx1 (RUNX family transcription factor 1): enables, IDA PMID:19342459; IEA
- Hnrnpab (heterogeneous nuclear ribonucleoprotein A/B): enables, IDA PMID:11154060
- Sox17 (SRY-box transcription factor 17): enables, IMP PMID:20204374; IEA
- Uncx (UNC homeobox): enables, IBA; ISO

Genes annotated directly: enables, IEA; ISO (271):
Zbtb43, Hoxc13, Prox1, Nr1i2, Jund, Elf3, Msc, Sp9, Sp1, Creb3l4, Rfx1, Elk1, Neurog1, Prdm1, Sox7, Six1, Hmx2, Pknox2, Hey2, Klf3, Atoh1, Hoxb7, Lhx4, Hes6, Atf7,
Zfp787, Tead2, Pknox1, Etv3, Hoxa13, Grhl1, Barhl2, Tfcp2, Nrl, Cebpb, Klf14, Nhlh2, Irf3, Cebpe, Mesp2, Fosb, Hoxd11, Foxi1, Nfat5, Nr2f1, Gata2, Nfatc2, Irx1, Vsx1, Tlx2,
Evx2, Hoxd8, Klf11, Dmrta2, Alx3, Hoxd1, Snai1, Barx2, Sox8, Foxj2, Hsf4, Rax, Arnt2, Dmbx1, Lbx2, Sp8, Creb3, Elk3, Tbx19, Znf454, Gcm1, Pou2f3, Bcl6b, Tfe3, Sox9,
Lmx1b, Atf4, Glis1, Pdx1, Nkx3-2, Hoxb2, Sp3, Mtf1, Evx1, Tgif1, Zfp282, Atf3, Tbx6, Scrt1, Sox14, Fli1, Tcfl5, E2f2, Foxk1, Pax7, Nkx2-8, Phox2a, Zfp771, Gfi1b, Gmeb1,
Tcf7l1, Pitx1, Irf6, Emx1, Tbxt, Zic5, Tfap4, Cdx4, Hes2, Tfcp2l1, Fos, Srf, Lmx1a, Zfp41, Noto, Tcf21, Nr5a2, Myf6, Hoxd9, Bbx, Smad5, Mlx, Prrx2, Ascl1, Ferd3l,
Tcf12, Pitx3, Dlx3, Sox10, Znf740, Srebf1, Onecut3, Pou1f1, Tlx3, Nr1i3, Nkx6-3, Foxn2, Nr6a1, Dbp, Etv2, Klf12, Nfkb2, En2, Alx4, Meox1, Zbtb14, Hesx1, Zbtb7b, Vax1, Klf5,
Hoxa11, Irf8, Zbtb37, Hoxa10, Lhx5, Ets2, Klf17, Nr5a1, Pbx1, Ovol2, Isx, Zbtb32, Bcl6, Tfec, Skor1, Nkx2-3, Nr2e1, Hoxb1, Esrrg, Lhx8, Mafa, Tbx18, Gata4, Glis2, Sox18,
Fev, Tbx20, Tfap2c, Dlx4, Meis2, Phox2b, Gsx1, Tbx21, Rara, Tbx3, Tbx15, Ptf1a, Tead1, Zfp821, Zfp384, Batf, Mixl1, Sohlh2, Tbx2, Dlx6, Hes1, Gata1, Abl1, Cebpg, Onecut2,
Lhx1, Hoxc10, E2f4, Elf2, Hoxb13, Erg, Zic4, Skor2, Zfp296, Mef2b, Nkx6-2, Tfap2e, Msgn1, Irf9, Osr2, Zbtb20, Dmrta1, Hoxc9, Foxp1, Znf660, Emx2, Gcm2, Dmrt1, Bsx, Zfp444,
Ovol1, Barhl1, Elf5, Hsf5, Zfp174, Gbx2, Olig3, Ascl2, Runx3, Hivep1, Lhx6, Figla, Zbtb45, Tfeb, Creb1, Foxo4, Hoxd4, En1, Klf4, E2f1, Hoxa9, Dmrt3, Zfp276, Rfx3, Arx,
Rfx7, Spdef, Foxo3, Nhlh1, Hoxd10, Klf2, Znf768, Six6, E2f7, Elf4, Atf6b, Cdx2, Zfp612, Hand2, Pou4f3, Kdm5b, Irx3, Irf5, Hoxc11, Irf4, Foxd2

Genes annotated directly: enables, ISO (242):
Alx1, Atf2, Atf6, Atoh7, Bach2, Batf3, Bcl11b, Bhlha15, Bhlhe22, Bhlhe23, Bhlhe40, Bhlhe41, Bmal1, Cdx1, Cebpd, Clock, Cpsf4, Creb3l1, Creb5, Crem, Crx, Ctcf, Cux1, Cux2, Dlx1,
Dlx2, Dlx5, Dmrtc2, Drgx, Dux4, E2f3, E2f8, Egr1, Egr2, Egr3, Egr4, Elf1, Elk4, Eomes, Esr1, Esrra, Esrrb, Esx1, Ets1, Etv1, Etv4, Etv5, Fosl1, Foxa1, Foxa2,
Foxa3, Foxb1, Foxc2, Foxd3, Foxe1, Foxj3, Foxl2, Foxp3, Foxq1, Foxr2, Gabpa, Gata3, Gata5, Gata6, Gfi1, Gli2, Gli3, Gmeb2, Gsc, Gsc2, Hes5, Hes7, Hey1, Hic1, Hlf,
Hmbox1, Hmx1, Hnf4a, Hnrnpu, Hoxa1, Hoxa2, Hoxa4, Hoxa5, Hoxa7, Hoxb4, Hoxb8, Hoxb9, Hoxc4, Hoxc8, Hoxd3, Hsf1, Hsf2, Hsfy2, Irf2, Irf7, Irx5, Isl2, Jdp2, Jun, Junb,
Klf10, Klf13, Klf15, Klf16, Klf6, Lef1, Lhx9, Lin28b, Lmnb1, Maf, Maff, Mafg, Max, Mbnl2, Mef2c, Mef2d, Meis3, Meox2, Msx1, Msx2, Mybl2, Mycn, Myod1, Myog, Nanog,
Ncor2, Neurod1, Neurod2, Neurog2, Nfatc1, Nfatc3, Nfatc4, Nfe2, Nfib, Nfic, Nfix, Nkx2-5, Nkx3-1, Npas2, Nr1d2, Nr2c1, Nr2c2, Nr2f6, Nr3c1, Nr3c2, Nr4a1, Nr4a2, Obox2l2, Olig2, Onecut1,
Osr1, Otx1, Otx2, Pax1, Pax2, Pax3, Pax4, Pax6, Pax8, Pax9, Pitx2, Pou2f2, Pou3f1, Pou3f2, Pou3f4, Pou4f1, Pou5f1, Pou6f1, Ppard, Prdm4, Prop1, Rarb, Rarg, Rfx2, Rfx4,
Rfx5, Rhoxf13, Rorb, Rorc, Runx2, Rxra, Rxrb, Rxrg, Scrt2, Six2, Six3, Six4, Snai2, Snai3, Sox12, Sox3, Sox4, Sp2, Spib, Srebf2, Tbx1, Tcf4, Tcf7, Tef, Tfap2a,
Tfap2b, Tgif2, Tgif2lx2, Thrb, Ubp1, Usf1, Usf2, Vax2, Ventx, Xbp1, Xpa, Ybx1, Yy1, Yy2, Zbtb12, Zbtb18, Zbtb2, Zbtb22, Zbtb26, Zbtb33, Zbtb7a, Zfp1, Zfp110, Zfp12, Zfp120,
Zfp263, Zfp281, Zfp385d, Zfp410, Zfp42, Zfp449, Zfp523, Zfp524, Zfp580, Zfp597, Zfp637, Zfp647, Zfp704, Zfp865, Zic1, Zic3, Zscan4f

Genes annotated directly: enables, IEA (31):
- Zfp950l8 (zinc finger protein 950 like 8)
- Purb (purine rich element binding protein B)
- Zfp120l1 (zinc finger protein 120 like 1)
- Znf709l (zinc finger protein 709 like)
- Zfp2 (zinc finger protein 2)
- Zfp658 (zinc finger protein 658)
- Zfp329 (zinc finger protein 329)
- Zfp950l2 (zinc finger protein 950 like 2)
- Zfp105 (zinc finger protein 105)
- Zfp873 (zinc finger protein 873)
- LOC134486049 (zinc finger protein 431-like)
- Zfp560 (zinc finger protein 560)
- Zfp619 (zinc finger protein 619)
- Mesp1 (mesoderm posterior bHLH transcription factor 1)
- Zfp120l2 (zinc finger protein 120 like 2)
- LOC130046242 (uncharacterized LOC130046242)
- Klf8 (KLF transcription factor 8)
- Zfp788 (zinc finger protein 788)
- Zfp473 (zinc finger protein 473)
- Tbx22 (T-box transcription factor 22)
- Zfp950l1 (zinc finger protein 950 like 1)
- Ehf (ets homologous factor)
- Zfp950l14 (zinc finger protein 950 like 14)
- Zfp950l5 (zinc finger protein 950 like 5)
- LOC103690393 (zinc finger protein 431-like)
- Glis3 (GLIS family zinc finger 3)
- Zfp397 (zinc finger protein 397)
- Zfp202 (zinc finger protein 202)
- Zfp51 (zinc finger protein 51)
- Zfp933 (zinc finger protein 933)
- Zkscan2 (zinc finger with KRAB and SCAN domains 2)

Genes annotated directly: enables, IBA; IEA; ISO (5):
- Vsx2 (visual system homeobox 2)
- Hoxc12 (homeo box C12)
- Gsx2 (GS homeobox 2)
- Sox30 (SRY-box transcription factor 30)
- Hoxd12 (homeo box D12)

Genes annotated directly: enables, IBA (4):
- Lbx1 (ladybird homeobox 1)
- Mterf1 (mitochondrial transcription termination factor 1)
- Mterf2 (mitochondrial transcription termination factor 2)
- Shox2 (SHOX homeobox 2)
